# epithelial fluid transport

Organism: Homo sapiens
Source: Gene Ontology annotations
Aspect: biological process
Evidence codes: IEA electronic annotation; ISS sequence or structural similarity

The directed movement of fluid across epithelia.

Genes annotated directly (2):
- CLDN18 (claudin 18): involved in, ISS; IEA
- SLC26A6 (solute carrier family 26 member 6): involved in, ISS

Genes annotated directly: involved in, IEA (5):
CSF2, AHCYL1, ITPR1, EDN1, EDNRB

Further genes annotated to more specific terms (5):
AQP1, AQP8, CFTR, PKP1, SLC5A1

Identifier: GO:0042045
Parent terms: is a fluid transport; is a transepithelial transport
Child terms with annotated genes: transepithelial water transport (5)
